Organism: Sus scrofa
Source: Gene Ontology annotations
Aspect: molecular function
Evidence codes: IBA biological aspect of ancestor; IEA electronic annotation

Genes annotated directly (2):
- FUCA1: enables, IEA; IBA
- FUCA2: enables, IEA; IBA

GO term: alpha-L-fucosidase activity
Catalysis of the reaction: an alpha-L-fucoside + H2O = an alcohol + L-fucose.
Identifier: GO:0004560
Parent terms: is a fucosidase activity
